Mild neurosensory hearing impairment
Homo sapiens, DisGeNET, all sources

UMLS: C4021538
Class: Disease or Syndrome

Score 0.1 to 0.3 (35):
- AGTR2 (angiotensin II receptor type 2)
- CLCN4 (Cl-/H+ antiporter 4)
- COL2A1 (collagen type II alpha 1 chain)
- COL11A2 (collagen type XI alpha 2 chain)
- DLG3 (discs large MAGUK scaffold protein 3)
- DMD (dystrophin)
- ACSL4 (acyl-CoA synthetase long chain family member 4)
- GDI1 (GDP dissociation inhibitor 1)
- HCFC1 (host cell factor C1)
- MECP2 (methyl-CpG binding protein 2)
- PAK3 (p21 (RAC1) activated kinase 3)
- PGM3 (phosphoglucomutase 3)
- RPS6KA3 (ribosomal protein S6 kinase A3)
- SYP (synaptophysin)
- TSPAN7 (tetraspanin 7)
- ZNF711 (ZFX family zinc finger ZNF711)
- ZNF41 (zinc finger protein 41)
- USP9X (ubiquitin specific peptidase 9 X-linked)
- ARHGEF6 (Rac/Cdc42 guanine nucleotide exchange factor 6)
- FRMPD4 (FERM and PDZ domain containing 4)
- MED12 (mediator complex subunit 12)
- MID2 (midline 2)
- IL1RAPL1 (interleukin 1 receptor accessory protein like 1)
- CNKSR2 (connector enhancer of kinase suppressor of Ras 2)
- IQSEC2 (IQ motif and Sec7 domain ArfGEF 2)
- FTSJ1 (FtsJ RNA 2'-O-methyltransferase 1)
- STEEP1 (STING1 ER exit protein 1)
- UPF3B (UPF3B regulator of nonsense mediated mRNA decay)
- ALG13 (ALG13 UDP-N-acetylglucosaminyltransferase subunit)
- SLC9A7 (solute carrier family 9 member A7)
- RAB39B (RAB39B, member RAS oncogene family)
- PTCHD1 (patched domain containing 1)
- ARX (aristaless related homeobox)
- ZNF81 (zinc finger protein 81)
- USP27X (ubiquitin specific peptidase 27 X-linked)
